pentose phosphate pathway
Rattus norvegicus, Rat Genome Database Pathway Ontology annotations

Those metabolic reactions involved in the generation of reducing equivalents and five carbon (pentose) sugars. The oxidative phase is irreversible; the non-oxidative is reversible.

Identifier: PW:0000045
Parent terms: is a glucose metabolic pathway
Child terms with annotated genes: pentose phosphate pathway - oxidative phase (3); pentose phosphate pathway - non-oxidative phase (4)
Evidence codes: IDA direct assay; IEA electronic annotation; ISO sequence orthology

Genes annotated directly (8):
- Aldoart2 (aldolase 1 A, retrogene 2): ISO from SMPDB
- Dera (deoxyribose-phosphate aldolase): ISO from SMPDB
- G6pd (glucose-6-phosphate dehydrogenase): IDA PMID:2843500; IEA from KEGG; ISO from SMPDB
- Pgd (phosphogluconate dehydrogenase): IDA PMID:2843500; ISO from SMPDB
- Rpe (ribulose-5-phosphate-3-epimerase): IDA PMID:2843500; IEA from KEGG; ISO from SMPDB
- Rpia (ribose 5-phosphate isomerase A): IDA PMID:2843500; IEA from KEGG; ISO from SMPDB
- Taldo1 (transaldolase 1): IDA PMID:2843500; IEA from KEGG; ISO from SMPDB
- Tkt (transketolase): IDA PMID:2843500; IEA from KEGG; ISO from SMPDB

Genes annotated directly: IEA from KEGG (11):
- Prps1 (phosphoribosyl pyrophosphate synthetase 1)
- Pfkm (phosphofructokinase, muscle)
- Aldob (aldolase, fructose-bisphosphate B)
- Tktl2 (transketolase-like 2)
- Tktl1 (transketolase-like 1)
- Aldoc (aldolase, fructose-bisphosphate C)
- Prps2 (phosphoribosyl pyrophosphate synthetase 2)
- Fbp2 (fructose-bisphosphatase 2)
- Rgn (regucalcin)
- Pfkp (phosphofructokinase, platelet)
- H6pd (hexose-6-phosphate dehydrogenase (glucose 1-dehydrogenase))

Genes annotated directly: IEA from KEGG; ISO from SMPDB (8):
Aldoa, Pfkl, Pgls, Rbks, Prps1l1, Fbp1, Gpi, Pgm1
